C16orf46 (Homo sapiens): relations recorded in MSigDB transcription factor motif sets

C16orf46 has its expression controlled by GABPA; GABPB2; SP1.